Gene set: Impaired Adaptive Thermogenesis MP:0011049
Species: Mus musculus
Database: Enrichr library MGI Mammalian Phenotype Level 4 2024
Set type: genes associated with a phenotype
Resource: http://www.informatics.jax.org/

Genes (55):
- Mcrip2 (MAPK regulated corepressor interacting protein 2)
- Ces1g (carboxylesterase 1G)
- Acss1 (acyl-CoA synthetase short-chain family member 1)
- Acadvl (acyl-Coenzyme A dehydrogenase, very long chain)
- Mc5r (melanocortin 5 receptor)
- Agrp (agouti related neuropeptide)
- Cpe (carboxypeptidase E)
- Ddc (dopa decarboxylase)
- Decr1 (2,4-dienoyl CoA reductase 1, mitochondrial)
- Esrra (estrogen related receptor, alpha)
- Sln (sarcolipin)
- Acadm (acyl-Coenzyme A dehydrogenase, medium chain)
- Adipor2 (adiponectin receptor 2)
- Ghrl (ghrelin)
- Edn2 (endothelin 2)
- Fgf21 (fibroblast growth factor 21)
- Dio2 (deiodinase, iodothyronine, type II)
- Kcnab2 (potassium voltage-gated channel, shaker-related subfamily, beta member 2)
- Nmu (neuromedin U)
- Tnfrsf1a (tumor necrosis factor receptor superfamily, member 1a)
- Letmd1 (LETM1 domain containing 1)
- Cebpb (CCAAT/enhancer binding protein beta)
- Ppara (peroxisome proliferator activated receptor alpha)
- Ppargc1b (peroxisome proliferative activated receptor, gamma, coactivator 1 beta)
- Fabp3 (fatty acid binding protein 3, muscle and heart)
- Cpt1b (carnitine palmitoyltransferase 1b, muscle)
- Cspg4 (chondroitin sulfate proteoglycan 4)
- Pnpla2 (patatin-like phospholipase domain containing 2)
- Zdhhc4 (zinc finger, DHHC domain containing 4)
- Runx2 (runt related transcription factor 2)
- Cidec (cell death-inducing DFFA-like effector c)
- Cox7a2l (cytochrome c oxidase subunit 7A2 like)
- Adora2b (adenosine A2b receptor)
- Thra (thyroid hormone receptor alpha)
- Lepr (leptin receptor)
- Gpd2 (glycerol phosphate dehydrogenase 2, mitochondrial)
- Kdm3a (lysine (K)-specific demethylase 3A)
- Ucp1 (uncoupling protein 1 (mitochondrial, proton carrier))
- Ffar4 (free fatty acid receptor 4)
- Gadd45g (growth arrest and DNA-damage-inducible 45 gamma)
- Plin1 (perilipin 1)
- Ppargc1a (peroxisome proliferative activated receptor, gamma, coactivator 1 alpha)
- Adcyap1 (adenylate cyclase activating polypeptide 1)
- Cd36 (CD36 molecule)
- Adipor1 (adiponectin receptor 1)
- Tshr (thyroid stimulating hormone receptor)
- Il10 (interleukin 10)
- Plac8 (placenta-specific 8)
- Opn3 (opsin 3)
- Cav1 (caveolin 1, caveolae protein)
- Lep (leptin)
- Tph2 (tryptophan hydroxylase 2)
- Ncoa3 (nuclear receptor coactivator 3)
- Lcn2 (lipocalin 2)
- Acad8 (acyl-Coenzyme A dehydrogenase family, member 8)
